Gene set: PDP1
Species: Homo sapiens
Database: Harmonizome dataset Pathway Commons Protein-Protein Interactions
Description: pyruvate dehyrogenase phosphatase catalytic subunit 1. Pyruvate dehydrogenase (E1) is one of the three components (E1, E2, and E3) of the large pyruvate dehydrogenase complex. Pyruvate dehydrogenase kinases catalyze phosphorylation of serine residues of E1 to inactivate the E1 component and inhibit the complex. Pyruvate dehydrogenase phosphatases catalyze the dephosphorylation and activation of the E1 component to reverse the effects of pyruvate dehydrogenase kinases. Pyruvate dehydrogenase phosphatase is a heterodimer consisting of catalytic and regulatory subunits. Two catalytic subunits have been reported; one is predominantly expressed in skeletal muscle and another one is is much more abundant in the liver. The catalytic subunit, encoded by this gene, is the former, and belongs to the protein phosphatase 2C (PP2C) superfamily. Along with the pyruvate dehydrogenase complex and pyruvate dehydrogenase kinases, this enzyme is located in the mitochondrial matrix. Mutation in this gene causes pyruvate dehydrogenase phosphatase deficiency. Multiple alternatively spliced transcript variants encoding different isoforms have been identified.[provided by RefSeq, Jun 2009] (NCBI Entrez Gene Database, 54704)
Link: http://www.ncbi.nlm.nih.gov/gene/54704
Set type: interacting protein
Association: protein-protein associations from low-throughput or high-throughput protein-protein interaction data
Measurement: association by data aggregation

Genes (18):
- UPF3B (UPF3B regulator of nonsense mediated mRNA decay)
- SUMO1 (small ubiquitin like modifier 1)
- EXOSC4 (exosome component 4)
- UBC (ubiquitin C)
- PDHA1 (pyruvate dehydrogenase E1 subunit alpha 1)
- FGFR1 (fibroblast growth factor receptor 1)
- DCP2 (decapping mRNA 2)
- EGFR (epidermal growth factor receptor)
- EXOSC2 (exosome component 2)
- DLAT (dihydrolipoamide S-acetyltransferase)
- UPF2 (UPF2 regulator of nonsense mediated mRNA decay)
- XRN2 (5'-3' exoribonuclease 2)
- PRKCD (protein kinase C delta)
- PARN (poly(A)-specific ribonuclease)
- PDHB (pyruvate dehydrogenase E1 subunit beta)
- DLD (dihydrolipoamide dehydrogenase)
- UPF1 (UPF1 RNA helicase and ATPase)
- PDHX (pyruvate dehydrogenase complex component X)
